Organism: Homo sapiens
Source: Enrichr library PFOCR Pathways 2023
Set type: genes read from a pathway figure of a published paper
Resource: https://pfocr.wikipathways.org/

Genes (10):
- FADS1 (fatty acid desaturase 1)
- PGD (phosphogluconate dehydrogenase)
- CYP2C38
- CYP2C39
- LTB (lymphotoxin beta)
- FADS2 (fatty acid desaturase 2)
- ELOVL5 (ELOVL fatty acid elongase 5)
- CYP2C29
- CD36 (CD36 molecule (CD36 blood group))
- CYP2C8 (cytochrome P450 family 2 subfamily C member 8)

Gene list: PMC3675900 F2
Study: PMC3675900
